Organism: Caenorhabditis elegans
Source: Alliance of Genome Resources curated wild-type expression

Genes expressed here (1):
- pnc-1 (nicotinamidase): (Nematoda Life Stage, in situ reporter) PMID:24753121

Structure: ccAL
Embryonic coelomocytes
Identifier: WBbt:0004561
Parent terms: is a coelomocyte
